SLC38A2 (Homo sapiens): relations recorded in MSigDB transcription factor motif sets

SLC38A2 has its expression controlled by ATF2; ATF4 [PMID 22215663]; CEBPA; CREB1; CUX1; DDIT3; E2F1; E4F1; ESR1; FOXF2; FOXO1; FOXO4; FOXQ1; IRF2; JUN; LEF1; MAX; MYC; NFE2L2; NR3C1; PAX3; STAT4; STAT6.